Transcription factor: IRF5 (interferon regulatory factor 5)
Species: Homo sapiens
Database: ChEA3, GTEx co-expression library
Content: the 300 genes whose expression follows the factor's most closely across GTEx samples

Co-expressed genes (300):
BTK, PLCG2, CD48, WDFY4, DOCK2, SPN, SCIMP, NFKBIE, P2RY10, SLAMF7, LPXN, PTPN6, SLAMF6, MYO1G, IL21R, PSMB9, ZC3H12D, CLEC17A, SIT1, MAP4K1, BATF, APOBEC3G, NRROS, STAP1, LINC01215,
POU2F2, CSK, IRAG2, LY86, CD86, STK4, SASH3, IKZF3, TLR7, CD52, TLR10, TNF, LINC00426, OAS2, CCR7, GNGT2, RHOH, CLEC2D, TMEM156, P2RY8, GRAP, TNFRSF13C, POU2AF1, SLAMF1, PTPN22,
HLA-DQA1, TNFRSF8, SP140, BTLA, CD226, TCL1A, CD27, PAX5, LY75, PNOC, TNFRSF13B, CD79A, BLNK, APOBEC3H, PLEK, LAT2, NUP210, LINC00996, CD70, NCKAP1L, APOBEC3D, CD80, MOB3A, HCP5, IRF8,
PIK3CD, LMNB1, TMSB4X, ARID3A, EBI3, ITGB7, IRF4, CLECL1, TEC, IFIH1, SPIB, NAPSB, HLA-DRA, PIM2, SAILR, TASL, MCOLN2, LTA, LINC01480, TNFSF9, PSMB8, ADGRG5, RINL, TAP1, HLA-DOA,
TNFAIP8, CD180, GPR55, OAS1, RAC2, CYTH1, MOB1A, TMEM131L, ARHGAP30, LILRB1, RRM2, CCR6, FCRLA, APOBEC3F, CD84, SH3KBP1, SNX11, GPR132, CD37, LYN, PIK3AP1, FERMT3, CORO1A, TIFA, TSPAN33,
MCM5, MIR155HG, GPR174, EAF2, SKAP1, FCER2, BFSP2, SCARNA9, ITGA4, RNASET2, FCMR, RUFY4, ZNF267, IRF7, CXCR3, HSH2D, MEF2B, ZNF296, CD40, CENPM, HLA-DQB1, HVCN1, MIR5195, CNR2, PSMB10,
TNFRSF17, CD53, PDE6G, HLA-DPA1, SYK, SP110, GRB2, MIR3142HG, DENND2D, MFNG, FCRL5, DUSP2, SLFN12L, CD82, IFNAR2, ABI3, TSPOAP1-AS1, XXYLT1-AS2, B3GNT2, IL2RG, LAPTM5, IL23R, RUNX3, NCF1, TRAF1,
EDEM1, LAX1, WNT10A, RUMY4, GPR15, MYBL2, BORA, CARD11, CXorf38, CRLF3, HLA-DOB, PMAIP1, EML2-AS1, MCM2, MX2, ISG20, UNC93B1, IL9R, IL27RA, PIF1, INPP5D, SNX20, CD58, RUMY2, ACAP1,
DENND1C, TBC1D22A, TRAF3IP3, OAS3, CERKL, IFI30, NIN, ANKRD44, TLR6, HMGB2, ABRACL, CD79B, ST8SIA4, CAPZA1, UBE2J1, AURKB, LINC00158, RAB8A, ENTPD1, RILPL2, MICB, AICDA, PSME1, NLRC5, NCF1C,
EED, HLA-DMB, DOCK8, CIITA, TMC6, ATAD5, ZNF878, NMI, PTPRCAP, AIM2, FAM30A, ARPC1B, LINC00528, SEPTIN6, UBL7-DT, CSTF3-DT, LIMD2, PDCD1, PLEKHG7, CDT1, REL, CD74, TYK2, IKZF2, CEPT1,
TRIM22, LINC02539, PGK1, GCSAM, LINC01307, TREX1, LINC01732, MIR3667HG, SEMA7A, KLHDC7B, PTPN7, ARPC3, MSL3, IFNA2, LCK, GPR65, PARVG, LGALS14, APOBEC3B, HLA-F, MTFR2, PIK3R5, IL40, TRPV2, IKZF1,
SLFN13, MAN2B1, POLD1, VHL, NFKB1, CDC42SE2, DAPP1, LINC01678, RASAL3, IL12RB1, MS4A1, TNIP1, NUSAP1, GLYATL1B, BAX, BLK, FAM111B, BCAS4, ORC1, HLA-DPB2, ZNF101, CCR8, CLNK, ARPC2, APOBEC3C
